Disease: Cleft lip and alveolus
Species: Homo sapiens
Database: Orphanet rare diseases and associated genes
Description: Cleft lip and alveolus is a fissure type embryopathy that involves the upper lip, nasal base and alveolar ridge in variable degrees.
Identifier: ORPHA:141291
Parent terms: is a Cleft lip with or without cleft palate

Associated genes (4):
- NECTIN1 (nectin cell adhesion molecule 1): major susceptibility factor, PMID:16674562
- TP63 (tumor protein p63): major susceptibility factor, PMID:16740912 PMID:21567929
- MSX1 (msh homeobox 1): major susceptibility factor
- IRF6 (interferon regulatory factor 6): major susceptibility factor, PMID:17438386
